GO term: protein localization to Golgi membrane
Species: Gallus gallus
Database: Gene Ontology annotations
Description: A process in which a protein is transported to, or maintained in, a location within a Golgi membrane.
Identifier: GO:1903292
Synonyms: protein localisation in Golgi membrane; protein localisation to Golgi membrane; protein localization in Golgi membrane
Parent terms: is a protein localization to Golgi apparatus; is a protein localization to membrane
Aspect: biological process
Evidence codes: IBA biological aspect of ancestor; IEA electronic annotation

Genes annotated directly (4):
- ARF1 (ADP ribosylation factor 1): involved in, IEA
- ARL5A (ADP ribosylation factor like GTPase 5A): involved in, IBA; IEA
- ARL5B (ADP ribosylation factor like GTPase 5B): involved in, IBA; IEA
- RAB6A (RAB6A, member RAS oncogene family): involved in, IBA
